SCAMP3
Homo sapiens, Harmonizome dataset Pathway Commons Protein-Protein Interactions

secretory carrier membrane protein 3. This gene encodes an integral membrane protein that belongs to the secretory carrier membrane protein family. The encoded protein functions as a carrier to the cell surface in post-golgi recycling pathways. This protein is also involved in protein trafficking in endosomal pathways. Two transcript variants encoding different isoforms have been found for this gene.[provided by RefSeq, May 2011] (NCBI Entrez Gene Database, 10067)

Link: http://www.ncbi.nlm.nih.gov/gene/10067
Set type: interacting protein
Association: protein-protein associations from low-throughput or high-throughput protein-protein interaction data
Measurement: association by data aggregation

Genes (1334):
KIF5B, ATP4A, ZWINT, SNX5, NCLN, PIKFYVE, SPAG5, PLEKHH1, PDCD4, HEATR3, TMED1, PSMC6, DHX15, CDC37, RAB11A, ATP2B2, POLR2H, PRMT5, SCFD2, ATP5PB, SNX4, FRMPD3, MAP1S, GTF3C3, SH3GLB1,
RPS3A, MOSPD2, GNAO1, USP15, WASHC4, PPP1CA, CCDC85C, SACM1L, ATP5F1D, VARS1, AKT1S1, ARL6IP1, CARS1, B3GNT1, PIGN, RPL15, AP1G1, LMAN2, MAPK8IP3, ELOC, TELO2, PGAM5, SNX8, PABPC3, DYNLL1,
RHEB, ATP6V1B2, FLII, ATP6V1G1, OSBPL3, PHB1, ATP5F1A, ACLY, UBE2C, CNN2, ARCN1, ATG5, RPA2, ANXA3, PPP2R1B, IRS4, SCAMP2, UBC, OSBPL8, FNBP1L, ACTN2, CASK, SPTLC1, ATP6V1H, EEF1B2,
YWHAG, TM9SF4, PDS5B, C1QBP, ACSL4, ANKHD1, STARD7, TM9SF3, GBF1, IMPDH2, DTNBP1, RPL22, HSPA1B, NDUFA5, CAT, TMEM109, ANXA5, SEC61G, ANKRD11, ACAP2, LRBA, SNX12, EPB41L2, RAP2B, COPG2,
COX6C, SUMO2, ALAD, VPS33A, TUBB, FERMT1, MAPK14, VPS45, LETM1, EIF4G3, CKAP5, RNF126, RDH13, KLC2, TARS2, GNAS, TAP2, TUBGCP2, SEPTIN7, KPNB1, RIF1, CIB1, SPC25, TIMM10, RSF1,
SV2A, SLC25A18, EPHB2, LPCAT2, AP3D1, NEK9, SEPTIN11, DPM1, CTNND1, EXOC5, SEL1L, APPL2, ABR, SNX13, NCAPG, JAK1, RPS6KA1, RPS4X, ANKFY1, EPS8L2, ARHGEF26, CNOT10, MED24, CAD, PPP1R9B,
PLEKHA1, PMF1, SCAMP1, MYO1E, MYO1F, FDFT1, YIPF3, CDK19, GPRC5A, ANXA9, CLGN, UQCRC1, TRIM28, NUP93, RPS14, STX12, TJP1, SNX2, VAPB, KHDRBS1, XRCC6, IDH2, TMEM161A, NDUFA8, NAP1L1,
YWHAZ, SIGMAR1, ASAH1, DARS1, RPN1, LPCAT1, TEC, DDOST, ARAP1, PSEN1, EPHX1, GDI2, POLR2B, RANBP2, RABL3, MTA2, SNX27, SLC25A5, COX4I1, SPNS1, EPS8L3, SEC61A1, SGK3, LYPLAL1, EHD1,
NEK6, GOLPH3, RPLP1, PSMD2, TRIM24, CLCC1, XRCC5, TUBB1, PABPC1, PACSIN2, LRP10, CSTF3, SEC23A, RPA3, WRNIP1, DDB1, SWAP70, SMC3, PLEKHA2, VPS4A, PITPNM1, YWHAQ, EIF2B3, BLOC1S1, YBX1,
RAB9A, CPNE1, TMEM33, GNA13, PDCD6IP, ATP2B1, BAG2, STX16, RAB21, COPZ1, TRRAP, ARF4, NEDD1, RPL3, HSP90AB1, EIF3F, PITPNA, EPS8, MBOAT7, HSPA8, HAUS1, OSBPL10, TMEM205, ZWILCH, RPS27,
DST, HADHA, ARAP3, UNC45A, PCYOX1, GNB1, DGKQ, BLOC1S2, ATP5MF, TBC1D10B, PRKACB, SEC22B, AIFM1, DYNC1LI1, SPTLC2, CAPZA1, TMED2, ATP1A3, PSMD7, GOLGA7, WASL, VAPA, SCCPDH, CHD4, FASTKD4,
VAT1, AP1M2, CAP1, LARS1, EIF2B5, GOPC, USO1, CHEK1, MED23, OLA1, CLPP, GPAT4, SLC25A1, RPL21, PHGDH, AURKB, RALB, CPSF6, RPLP0, IRAK1, MLF2, TNS2, ATXN2L, SSR4, PPA2,
SFXN3, YAP1, WDFY1, CCT7, COX5A, LIN7C, SFT2D2, GID8, CSNK2A2, SLC3A2, HIP1R, PPP1CC, RACK1, CHMP6, HSP90AA4P, M6PR, LRRC59, SLC16A1, APMAP, ATAD1, ACTB, SNX14, CAB39, RHOA, ESYT2,
GRTP1, SLC7A5, HSP90AA2P, SEC23B, DYNC1H1, TP53BP2, GTF3C5, PHB2, ATP6V0D1, TXLNA, RNPEP, TMPO, HOOK1, TRAPPC5, ANXA6, CTPS2, SRSF2, ITGB2, XRCC4, CLPB, ATP5F1B, GIGYF1, PKN2, SDHA, RHOG,
IKBIP, VCP, ACTN1, NUP210, TUFM, MED12, ERBB3, EXOC2, HACD3, MAP2K3, CPLX1, AGPAT5, NPC1, CTPS1, ARL8B, GSK3B, OSBP, DHRS7, DYNC1I2, RPS6, RAB4A, SLC25A6, HSP90AB2P, PSMD12, EIF2S1,
PDS5A, STAT2, CYRIA, RHOT1, MAPK7, HSD17B12, MYO6, PCBP2, VPS51, CAND1, RPSA, BAG6, HNRNPH1, EXPH5, HIP1, RARS1, PICK1, PSMD3, DNAJC11, AUP1, RIN1, RAB2A, CERS1, MED13L, NAAA,
TOMM70, COG4, TAOK1, NOP58, CNOT3, FARSA, GCN1, SNX1, VPS11, PLOD1, ATAD3A, CUL4B, CLPX, CSDE1, RAB35, VIPAS39, FBXW11, NSDHL, PAICS, RPL18, XPOT, ATP2B3, RDH11, STX5, TSG101,
IKBKG, KNTC1, VASP, ACTN3, IDH1, HEATR1, NF2, MSN, PLA2G4B, ZMPSTE24, RINT1, ITPK1, STUB1, RPL29, RANBP17, TIAL1, ARL1, FGD4, CDC42BPB, COX17, TM9SF2, CDK4, RFC3, SNX6, POLDIP2,
PGRMC1, VPS16, IRF9, PSMC4, CLPTM1L, BAX, COG5, RAN, VPS25, STIP1, RPL6, GALK1, CUL4A, SRP68, WASHC2A, STX3, ATP5PD, STXBP3, ATG7, SF3A1, ANXA2, VRK1, KIF1A, SEPTIN10, KIF4A,
CDIPT, PDIA6, MED13, CALR, SEC63, TMED10, PLS3, HNRNPDL, BAZ1B, NCSTN, ADK, EEF1G, CHCHD6, NAGLU, ATAD3B, TAF1, EXOC7, DCTN3, DOCK6, POLD1, GOSR2, ARHGEF7, CISD2, BABAM2, TUBB8,
ACSL3, KIF5A, SUN2, ZW10, AGK, RAB23, RAP1GDS1, CCDC47, NEDD4, DHRS7B, RPL12, RUFY1, RPL13, RALA, PSMD1, DDX20, IPCEF1, CAMK2D, APP, SSR3, TUBA1C, VPS29, GM2A, TRAP1, STT3B,
SNX17, KIF5C, IQGAP2, WDFY3, AGPS, AIMP1, AP1B1, ANXA11, FAF2, STAT3, HSP90B1, ARL8A, RPL19, CCNC, CHP1, VAMP7, SRP72, ATAD3C, AARS1, YME1L1, ADAM10, PPP4R3A, HOOK2, URGCP, STOML2,
SFXN1, SLC1A5, LAMTOR3, LRCH4, SNTB2, SNPH, CLN5, PYCR2, IPO9, CCDC50, VPS26A, MYC, MYH9, ATP6V1A, SQOR, SHB, LCP1, VPS39, STAT6, RRAS, RPL27, ATP6V1C2, EEF1D, SEPTIN2, RAI14,
RAD23A, ACTG2, NEDD8, HUWE1, ANXA7, TLN1, TTC19, RFT1, VPS37B, RPL7, VPS28, ACOT11, PITPNB, DNM2, UBA7, SDF4, ATM, NLRX1, NDUFS7, DIAPH1, GOLGA2, HSPBP1, TAOK3, GNAT3, GIMAP5,
BZW2, STK38, WLS, EFTUD2, SCFD1, ARHGAP17, GNA12, MED9, BNIP1, PSMD13, PLS1, GFPT2, RAB19, MED17, FGD3, KCTD12, PPP2R2A, EPRS1, TIMM50, VTA1, PTK2B, GLYR1, USP7, IPO8, CUL1,
SNRPF, WASH2P, PTOV1, IPO7, PPP2R1A, NDUFAF3, KIF20B, ACSF2, FANCD2, MED15, RMND1, ATP5MK, RAB3GAP1, KPNA2, TMCO1, PIK3C2B, OGDH, DNM3, SNX9, EXOC3, STAT1, RHOF, YIF1A, PLEC, DNAJC9,
ARHGAP1, CNPY3, GNAI2, RAB14, KARS1, TXN, GNA11, TUBA1B, RAB33B, CYB5R3, RUVBL1, MSH2, PPP1CB, MYO7B, OGDHL, YWHAE, ATP1A1, PPP2R5C, LMO7, NUCLEOLIN, XPO1, VAMP3, RPL26, HLA-C, USE1,
HARS1, CHMP5, PREB, CDC5L, ATG3, NRBP1, SYNE2, ERLIN2, PDHA1, RNH1, RASL11A, FANCI, EEF2, STARD5, RIMS1, ARHGEF2, SUGP1, TMEM192, CDK5, TOR1AIP1, ATP1A4, EXOC8, ADRM1, SEC31A, TM9SF1,
APEH, ACSL1, PABPC4, TMX1, ILKAP, TTI1, SURF4, BLOC1S4, PTPN9, RNF213, EIF2D, PDHB, RAB6A, PIK3R1, SCO2, PLEK2, NUP205, AKAP8L, DYNC1LI2, PRKDC, RPA1, OPLAH, TUBB2A, SNX15, TBC1D17,
STAMBPL1, PTP4A1, VAC14, NDUFA13, NRAS, TFRC, FLNB, GNAQ, HAX1, VTI1A, NKIRAS2, WASF2, DOCK8, SGPL1, ATP1B3, GRK2, LAMP2, VIM, GOLT1B, PTPN6, SAR1A, TAGLN2, PFKL, VDAC2, VDAC1,
TRAPPC3, GLUD1, SMARCB1, CERS2, CCT3, SLC25A13, IST1, CCT6A, ATP1A2, VPS36, NSF, AHNAK, KRTCAP2, EIF3B, DOP1B, DAGLB, SMAD4, HECTD1, EMD, MVP, COMT, RTN4, CUX1, MAPK1, ATR,
CNTNAP1, CHI3L1, SLC25A11, SCP2, DNAJC7, NONO, OTULINL, PSMD6, BSG, RAD23B, UCHL3, YIPF5, ICAM2, HM13, MVB12A, FKBP8, CHMP1A, BLOC1S5, LEMD3, TNFAIP8, HSP90AA1, KLC1, PSAP, CANX, AP2M1,
TARS1, RAB5C, TRAFD1, SCYL1, CYFIP2, PFKP, STAT5B, SRPRB, PGRMC2, EIF2B4, MPLKIP, TNPO1, COPA, MARS1, SH3BP1, MAX, TOM1, PPM1A, LRRC8C, FAM162A, COPE, MAPK3, BET1, ACTN4, PTPN1,
AP2A1, CDC42SE2, TRAPPC4, CKAP4, PLIN3, CLN3, DHCR24, MON2, MED8, SMAD2, CLTC, IQGAP1, STXBP2, GNPAT, RAB8A, TTC1, ALDH2, MED4, KLHDC2, ATP6V0C, ANXA4, FAR1, SLC25A4, NOMO1, TGFBRAP1,
ALDH18A1, RAB13, MED14, RPL14, PPT1, MARK2, UBE3C, DCTN2, ALG1, CSNK1D, ATP5F1C, PHLDA3, RAB17, GNB3, HSPA6, PIP4P1, UQCRC2, GNAL, STAT5A, AP2B1, AIDA, PIN1, GTPBP1, PCTP, CFL1,
NSMCE3, VPS52, LMBR1, STX17, PTGES3, CCDC124, MED27, KIF11, STX7, SLC25A3, ECPAS, HNRNPD, NCAPD3, TBC1D15, SLC25A12, RPL4, RACGAP1, LSG1, ULK3, RPL36, RABL6, GRK3, COPB1, GRIPAP1, NUP50,
SYNCRIP, SEPTIN8, SLIRP, RAB10, COXFA4, BAIAP2, CHMP1B, CSNK1A1, AP3M1, MAPK8, CYP51A1, ST13, WDR77, SERPINB8, HSPD1, MMS19, HCFC1, ARHGEF1, ELOB, GADD45GIP1, STX18, AHCY, TECR, PNKD, CCT8,
COLGALT1, DNM1L, TPP1, PPM1B, TNK1, RAB1A, NRF1, TBC1D9B, CENPV, STT3A, RAB25, PRKACA, HNRNPM, EHD4, ATP5PF, SNAPIN, ZFYVE1, EIF2B2, XPO4, IKBKB, PRMT1, RSU1, GARS1, NEU1, PSMD14,
RPL23, EIF4A1, RAB5A, SYNJ2BP, PTRH2, PDCD6, ERBIN, EPHA2, CLPTM1, EIF3D, DNMBP, RPL8, NDUFS3, SEC61B, TUBB6, CYRIB, DNAJA2, RPLP2, NRDC, ATL3, GART, DAD1, ATP5PO, XPO7, MAIP1,
RABEP1, CAPRIN1, COG3, FASN, ARHGAP8, TRIP13, XPO5, LGMN, GBA1, DNAJA1, GOLPH3L, MCM6, MDN1, MAP2K2, SNX3, BCAP31, RBX1, BCCIP, FIG4, GAA, RANGAP1, OSBPL11, ACOT8, SH3GLB2, SUCLA2,
EDC4, GALC, SFT2D3, ARFGEF1, DOCK5, ESYT1, KHSRP, LYN, TAP1, SERPINH1, ASPSCR1, CPT2, RRM1, CPT1A, CAPN2, CHCHD3, ZFPL1, CDC42BPG, USH1C, PRKAA1, RIC8A, HSPA9, ATP6V1D, PRR4, UFL1,
MAPKAPK2, TNPO3, ARFRP1, CCT2, MED20, ATP2A2, CARD9, TIMM23, DLST, GNAI1, TXLNG, PPP6C, RAPGEF4, CCT5, CADPS2, PTGES2, LPGAT1, ARF1, NAPG, CLTA, GOLIM4, NDUFS1, SLC25A10, MED26, RPL35,
PTK2, HGS, RPS6KA3, RPS28, NOMO3, VPS35, PHLDA2, NF1, RPL17, GMPS, RPN2, CDK1, ACTG1, PSMC5, RHOT2, PDZD8, SNAP23, TJP2, KIF2A, SPTBN1, SERBP1, EXOC6, SART3, PSMC3, PLEKHA7,
ATXN10, EIF3H, RPL5, ARL5A, HNRNPR, TUBB3, MAPRE1, HNRNPK, ARAF, RAB43, TLN2, HAT1, SNAP29, ALDH3A2, SLC30A9, POLR2A, CEPT1, SNX7, ARHGAP4, RUVBL2, PCBP1, NIPSNAP1, SYNGR1, AFG3L2, HLA-B,
CYB5B, VPS33B, GRB2, LANCL1, ARF6, LGR5, YKT6, ABCD1, RANBP9, PLAA, BCAP29, ALYREF, TBC1D1, LRPPRC, PRKAR2A, CCND1, SMC2, QARS, NEDD4L, STAG1, VAMP8, ARL15, EXOC1, HADHB, IARS1,
NCKAP1L, RABAC1, SH2D3A, EXOC4, PIK3R4, C3, SCAMP4, DHX9, BUB3, RRAS2, PSMD11, SMC1A, AP3B1, MCM4, REPS1, GDPD1, STK39, RCN2, CHMP2A, ILK, IMMT, CHD3, VAV2, DYNLRB1, RPL23A,
COPB2, CDC23, BAZ1A, PLEKHG3, HAUS3, ZNG1F, KLC4, NIBAN2, ANAPC7, ERGIC3, AP1S1, CNOT11, DGKK, PLEKHF2, ELMO2, LMAN1, STARD10, DPYSL2, PARP1, SLC37A4, UBA1, SPECC1L, ATP5MG, SKP1, BLOC1S6,
EPB41L5, ECSIT, TSC1, TBCD, GOSR1, GIGYF2, SYK, CSTF1, SLC25A24, PRKAB1, NDUFS2, SHD, MAD2L1, CALM1, TUBAL3, PRAF2, ELMO3, GNAI3, BTRC, SH3GL2, NDUFAF4, MCM2, CYFIP1, ARHGEF10L, ERGIC1,
ASPH, USP8, RBBP4, CSE1L, MED29, ARFGEF2, MLLT11, MTOR, COMMD3, ARHGAP35, TPX2, TNPO2, CLCN7, ATP2A3, TMED9, CIP2A, ANXA1, AP2A2, OXSR1, LAMP1, PLEKHA5, RAB5B, ABCC1, HTT, MTDH,
TUBB4B, NIBAN1, DNAJA4, CTNNB1, VPS4B, DNM1, ARHGAP18, UNC93B1, TBC1D4, STEAP3, ABI1, COPG1, RAB11B, RPS6KA5, SRPRA, SEPTIN14, IQGAP3, WASHC5, MED25, MTX1, MYOF, NAPA, RAB18, MAP2K4, CDC42,
FLOT1, EIF4G1, UHRF1, RAC1, PPP5C, MAPKAPK3, IPO5, EIF4A2, FBXO6, TOMM22, PPP2CB, BIN1, DUSP3, YWHAB, CORO7, RAB20, ARL2, FASTKD5, MOB1B, CACYBP, DOCK1, RTN3, PPP1R7, PRKCD, SNF8,
SEPTIN9, EIF2B1, ATP6V1E1, GFPT1, MED16, MOGS, PPP2R5E, RANBP1, SLC27A4, RPS6KA2, RPS6KA4, TUBB4A, RABL2A, CYB5R1, CTSA, WWP2, VPS18, ATP2A1, DHCR7, CDK11A, ATP2B4, NUDC, KIFC1, RAP1A, ERLIN1,
RAB7A, ALDH1L2, PLA2G4A, ABHD12, DNAJB12, KTN1, USP9X, RAB1B, AP3S1, HSP90AB4P, SCARB2, PPP2CA, PCNA, RB1, SSR1, GAPVD1, STX4, DIDO1, ERGIC2, ATP6V1C1, CPNE3, CEP57, STAM, SLC25A33, BZW1,
SELENBP1, PRKAG1, CLASP2, EGFR, SMC4, RAB3GAP2, ROCK1, FAM186B, MAPK13
